Organism: Candida parapsilosis CDC317
Source: Gene Ontology annotations
Aspect: cellular component
Evidence codes: IEA electronic annotation

Genes annotated directly: located in, IEA (12):
CPAR2_701510, ECM7, HOF1, FLC2, AGE1, STE11, PMR1, FMP45, CPAR2_212860, RHO3, CTR2, CPAR2_802240

Further genes annotated to more specific terms (17):
- CPAR2_400550 (clathrin light chain)
- FTH2 (Fth2p)
- RGD1 (Rgd1p)
- FET3
- FTH1 (Fth1p)
- CPAR2_400430 (clathrin light chain)
- MYO5 (myosin 5)
- YPT31 (Rab family GTPase)
- CDC24 (Rho family guanine nucleotide exchange factor)
- SSO2 (syntaxin)
- FKS1
- CDC42 (Rho family GTPase)
- GPA2 (guanine nucleotide-binding protein subunit alpha)
- CHC1 (clathrin heavy chain)
- CPAR2_805630 (FTR1 family protein)
- PTR2 (Ptr2p)
- STE3 (Ste3p)

GO term: plasma membrane
The membrane surrounding a cell that separates the cell from its external environment. It consists of a phospholipid bilayer and associated proteins.
Identifier: GO:0005886
Synonyms: cell membrane; cellular membrane; cytoplasmic membrane; plasmalemma
Parent terms: is a membrane; part of cell periphery
Child terms with annotated genes: cytoplasmic side of plasma membrane (4); extrinsic component of plasma membrane (1); medial membrane band (1); plasma membrane region (10); plasma membrane protein complex (8)
